Organism: Caenorhabditis elegans
Source: WormEnrichr library GO Biological Process AutoRIF Predicted zscore
Set type: genes predicted for the term from their co-expression with genes already linked to it

Genes (200):
fem-2, xpo-2, C09H10.5, tag-266, htz-1, dpy-28, slrp-1, nyn-2, asd-1, ced-2, arid-1, pig-1, cks-1, mcm-2, Y11D7A.7, rpt-1, gcc-2, him-1, ani-1, cdc-5L, ubr-5, nrd-1, T20F5.6, tbp-1, ccep-97,
zyg-11, ztf-8, gras-1, smc-3, tost-1, unc-71, bltp-2, npp-3, let-711, cfim-1, haps-1, F33E11.3, crml-1, pqn-59, mbtr-1, C32D5.10, daf-18, ptc-1, tam-1, par-3, gtf-2H2C, F54D10.5, mbk-2, C16A11.10, F26G5.1,
rad-51, rbr-2, hrpa-1, C50B6.3, fath-1, vps-39, spn-4, mip-2, icp-1, unc-40, taf-2, gln-6, orc-2, W08E12.7, wee-1.3, mom-5, R05H10.3, lex-1, rpn-7, C49F5.6, ced-9, bath-41, npp-10, top-2, cyb-2.1,
efl-1, rict-1, ubxn-4, mex-5, klp-18, K09E3.7, lat-1, vab-1, tim-1, puf-6, dscc-1, cdc-25.1, lin-54, xpo-1, C08F8.3, evl-18, B0205.1, isw-1, Y73B6BL.23, ulp-2, fsn-1, meg-2, hcp-1, ccr-4, spat-1,
K05C4.7, ran-1, sur-6, F14H3.5, T28D9.4, samp-1, supr-1, Y50D4C.6, cyb-3, kin-4, cdk-1, ctnb-1, sinh-1, mcm-10, otub-1, prom-1, orc-4, pph-4.2, pqe-1, zen-4, tres-1, sup-17, jmjd-2, pie-1, M01E5.4,
M01E5.3, swsn-7, smc-4, F31B9.3, sao-1, ing-3, lin-65, csk-1, snpc-1.2, T19H12.2, tbb-2, npp-14, tbc-2, gld-3, T07F8.4, scc-1, rga-3, ergo-1, act-2, gsox-1, F30A10.3, ubc-9, hrpf-2, maco-1, cfp-1,
F23D12.2, pbs-2, hat-1, usip-1, B0511.12, rif-1.1, rbm-22, grp-1, D1007.8, F07H5.10, dhfr-1, emb-5, glp-1, cyk-4, T01C3.2, pole-1, air-1, Y14H12B.2, ccz-1, pos-1, D2030.8, rpt-5, ccm-3, mrg-1, Y75D11A.3,
meg-1, pbrm-1, ced-4, ubc-18, trcs-2, Y4C6B.1, pqn-51, tba-1, pola-1, plk-1, dvc-1, cpna-3, citk-2, F56F11.4, ZC53.1, snrp-200, mei-1, npp-18, zyg-9, F48A11.4, let-99, C05C10.5, npp-8, mtm-6, meg-4

Gene list: cortical actin cytoskeleton organization (GO:0030866)
